auxotrophy (spermine)
Saccharomyces cerevisiae S288C, Saccharomyces Genome Database phenotype annotations

Parent terms: is a auxotrophy

Genes whose perturbation gives this phenotype (4):
- SPE4 (spermine synthase): null, classical genetics, media lacking polyamines PMID:11154694
- SPE2 (adenosylmethionine decarboxylase SPE2): null, classical genetics, amine-free H medium (contains pantothenate), addition of 1 μM spermine resulted in near-normal growth rates after a lag period; substantial growt PMID:2062864; null, classical genetics, media lacking polyamines PMID:11154694
- SPE1 (ornithine decarboxylase SPE1): null, classical genetics, media lacking polyamines PMID:11154694
- SPE3 (spermidine synthase): null, classical genetics, media lacking polyamines PMID:11154694
